PMC7263639-pgen.1008796.s012.xlsx-S4D Table All down-S4D Table All Down
Homo sapiens, Enrichr library Rummagene signatures

Study: PMC7263639
Set type: gene sets mined from supplementary tables of open-access papers
Resource: https://rummagene.com/

Labelled down (14):
AR, CTNNB1, DUSP1, EGF, EPAS1, FST, HNF1A, HNF4A, MED1, NFE2L2, NR1I3, NR3C1, PPARG, STAT5B
